GO term: collagen catabolic process
Species: Danio rerio
Database: Gene Ontology annotations
Description: The proteolytic chemical reactions and pathways resulting in the breakdown of collagen in the extracellular matrix, usually carried out by proteases secreted by nearby cells.
Identifier: GO:0030574
Synonyms: collagen breakdown; collagen catabolism; collagen degradation
Parent terms: is a catabolic process; is a collagen metabolic process
Aspect: biological process
Evidence codes: IBA biological aspect of ancestor

Genes annotated directly: involved in, IBA (16):
mmp17b mmp11a mmp25b mmp13a.2 mmp20a mmp25a mmp20b mmp17a mmp15b mmp16b mmp11b mmp21 mmp24 mmp13b mmp13a.1 mmp23ba
